LAD1 (Homo sapiens): relations recorded in curated interaction databases

LAD1 interacts with ACOX1 (BioGRID) [PMID 33961781]; AHCY (IntAct) [PMID 28877994]; AHI1 (BioGRID) [PMID 33961781]; APP (BioGRID) [PMID 21832049]; ARMC8 (BioGRID) [PMID 33961781]; CDH1 (BioGRID) [PMID 25468996]; COL17A1 (HPRD) [PMID 9665393]; CTNNB1 (BioGRID) [PMID 27684187]; CTTN (IntAct) [PMID 28877994]; DNAJB1 (BioGRID) [PMID 35831314]; EGFR (BioGRID) [PMID 25754235]; EPHA4 (BioGRID) [PMID 35831314]; ESR2 (IntAct/BioGRID) [PMID 21182203, 29509190]; FEM1A (BioGRID) [PMID 33961781]; FLNA (BioGRID) [PMID 33961781]; FLNB (BioGRID) [PMID 33961781]; FLNC (BioGRID) [PMID 33961781]; GID4 (BioGRID) [PMID 33961781]; GOT1 (BioGRID) [PMID 33961781]; HDAC4 (BioGRID) [PMID 27684187]; HECTD3 (BioGRID) [PMID 33961781]; HNF4A (BIND) [PMID 14988562]; INS (BioGRID) [PMID 32457219]; KLHL18 (BioGRID) [PMID 33961781]; L1TD1 (IntAct) [PMID 25702638].
LAD1 interacts with MCM7 (IntAct) [PMID 23764002]; METAP2 (BioGRID) [PMID 33961781]; MKLN1 (BioGRID) [PMID 33961781]; NAPA (IntAct) [PMID 28877994]; NAPG (IntAct) [PMID 28877994]; NCK1 (BioGRID) [PMID 33961781]; OLA1 (BioGRID) [PMID 35831314]; PCYT2 (BioGRID) [PMID 35831314]; PHGDH (IntAct) [PMID 28877994]; PIK3CA (IntAct) [PMID 34591642]; PLEKHA7 (IntAct) [PMID 28877994]; POLDIP2 (BioGRID) [PMID 35831314]; PPP2R2B (BioGRID) [PMID 33961781]; PRKD1 (IntAct/BioGRID) [PMID 31980649]; RAF1 (BioGRID) [PMID 36244648]; RFLNB (BioGRID) [PMID 33961781]; RMND5A (BioGRID) [PMID 33961781]; RNF2 (BioGRID) [PMID 24457600]; RPL7A (BioGRID) [PMID 33961781]; RPN1 (IntAct) [PMID 28877994]; RPRD1B (IntAct) [PMID 28877994]; RPSA (IntAct) [PMID 28877994]; RRBP1 (IntAct) [PMID 28877994]; RSPRY1 (IntAct) [PMID 28877994]; SAFB (IntAct) [PMID 28877994].
LAD1 interacts with SDC4 (IntAct) [PMID 28877994]; SEC13 (IntAct) [PMID 28877994]; SEC23A (IntAct) [PMID 28877994]; SEC23B (IntAct) [PMID 28877994]; SEC24C (IntAct) [PMID 28877994]; SEH1L (IntAct) [PMID 28877994]; SEMA7A (IntAct) [PMID 28877994]; SEPHS1 (IntAct) [PMID 28877994]; SEPTIN2 (IntAct) [PMID 28877994]; SEPTIN7 (IntAct) [PMID 28877994]; SERPINH1 (IntAct) [PMID 28877994]; SET (IntAct) [PMID 28877994]; SETD1A (IntAct) [PMID 28877994]; SF1 (IntAct) [PMID 28877994]; SFN (IntAct/BioGRID) [PMID 15778465]; SFPQ (IntAct) [PMID 28877994]; SGF29 (IntAct) [PMID 28877994]; SGTA (IntAct) [PMID 28877994]; SH3GL1 (IntAct) [PMID 28877994]; SH3KBP1 (IntAct) [PMID 28877994]; SHKBP1 (IntAct) [PMID 28877994]; SIPA1L3 (IntAct) [PMID 28877994]; SLBP (IntAct) [PMID 28877994]; SMN1 (IntAct) [PMID 28877994]; SMN2 (IntAct) [PMID 28877994].
LAD1 interacts with SMTN (IntAct) [PMID 28877994]; SNRNP70 (IntAct) [PMID 28877994]; SNW1 (IntAct) [PMID 28877994]; SNX9 (IntAct) [PMID 28877994]; SORBS1 (IntAct) [PMID 28877994]; SORBS2 (IntAct) [PMID 28877994]; SOST (IntAct/BioGRID) [PMID 22206666]; SPHK1 (IntAct) [PMID 25216046]; SPINT1 (IntAct) [PMID 28877994]; SPTAN1 (IntAct) [PMID 28877994]; SPTBN1 (IntAct) [PMID 28877994]; SQSTM1 (IntAct) [PMID 28877994]; SRC (IntAct) [PMID 28877994]; SRRM2 (IntAct) [PMID 28877994]; SRRT (IntAct) [PMID 28877994]; SSR1 (IntAct) [PMID 28877994]; STOML2 (IntAct) [PMID 28877994]; STON2 (IntAct) [PMID 28877994]; STXBP5L (BioGRID) [PMID 25002582]; TIPARP (BioGRID) [PMID 33961781]; TOP3B (BioGRID) [PMID 35748872]; TUBB2B (BioGRID) [PMID 33961781]; WDR26 (BioGRID) [PMID 33961781]; ZFP36L2 (BioGRID) [PMID 33961781]; ZMYND19 (BioGRID) [PMID 33961781].
LAD1 interacts with ZRANB1 (BioGRID) [PMID 35944360]; ZZEF1 (BioGRID) [PMID 33961781].